# ADNP-related blepharophimosis-intellectual disability syndrome

Organism: Homo sapiens
Source: GenCC gene-disease validity submissions

Genes (1):
- ADNP (activity dependent neuroprotector homeobox): supportive (autosomal dominant, Orphanet) PMID:38884529

Identifier: MONDO:0979360
